Organism: Homo sapiens
Source: Enrichr library PFOCR Pathways 2023
Set type: genes read from a pathway figure of a published paper
Resource: https://pfocr.wikipathways.org/

Genes (58):
ABCA1, ACAN, ADM, ATF2, BMP4, CAMK2D, CBX3, CDH2, CDK1, CEBPD, CPT1A, CREB1, CXCL12, E2F1, E2F7, EDN1, EGR2, EN1, EPHB2, ETS2, FABP4, FGF2, FHL1, FOXE1, HMGB2,
ID1, ID3, IFI16, IFI203, IFI203-PS, IFI204, IFI205, IFI206, IFI207, IFI208, IFI209, IFI211, IFI213, IFI214, IGFBP7, JUNB, KAT2B, LDLR, LEPR, MAP2K3, MNDAL, MYBL1, NRG1, PDGFRA, PPARG,
PRKCA, RB1, RGS2, SCD, SERPINE1, SLC16A1, TFRC, TOP2A

Gene set: PMC3765338 F3
Study: PMC3765338
